Gene list: HP_LONG_NOSE
Species: Homo sapiens
Database: MSigDB 2026.2.Hs, Human Phenotype Ontology
Description: Long nose. Distance from nasion to subnasale more than two standard deviations above the mean, or alternatively, an apparently increased length from the nasal root to the nasal base. [PMID:19152422]
Exact source: HP:0003189

Members (48):
- ABL1 (ABL proto-oncogene 1, non-receptor tyrosine kinase)
- ACTB (actin beta)
- ACTG1 (actin gamma 1)
- AFG2A (AAA ATPase AFG2A)
- AP1S2 (adaptor related protein complex 1 subunit sigma 2)
- AP4E1 (adaptor related protein complex 4 subunit epsilon 1)
- ASXL3 (ASXL transcriptional regulator 3)
- EXTL3 (exostosin like glycosyltransferase 3)
- FGFR2 (fibroblast growth factor receptor 2)
- FRA10AC1 (FRA10A associated CGG repeat 1)
- FRYL (FRY like transcription coactivator)
- GABRA3 (gamma-aminobutyric acid type A receptor subunit alpha3)
- GINS3 (GINS complex subunit 3)
- GJA1 (gap junction protein alpha 1)
- INPP4A (inositol polyphosphate-4-phosphatase type I A)
- JAG1 (jagged canonical Notch ligand 1)
- KAT6B (lysine acetyltransferase 6B)
- MED12 (mediator complex subunit 12)
- NBN (nibrin)
- NDC1 (NDC1 transmembrane nucleoporin)
- NEXMIF (neurite extension and migration factor)
- NOG (noggin)
- NOTCH2 (notch receptor 2)
- OPHN1 (oligophrenin 1)
- PAN2 (poly(A) specific ribonuclease subunit PAN2)
- PIEZO2 (piezo type mechanosensitive ion channel component 2)
- PIGS (phosphatidylinositol glycan anchor biosynthesis class S)
- PIGU (phosphatidylinositol glycan anchor biosynthesis class U)
- POLE (DNA polymerase epsilon, catalytic subunit)
- PTPMT1 (protein tyrosine phosphatase mitochondrial 1)
- RECQL4 (RecQ like helicase 4)
- RNU4ATAC (RNA, U4atac small nuclear)
- SATB2 (SATB homeobox 2)
- SCUBE3 (signal peptide, CUB domain and EGF like domain containing 3)
- SETD2 (SET domain containing 2, histone lysine methyltransferase)
- SLC9A6 (solute carrier family 9 member A6)
- SMG9 (SMG9 nonsense mediated mRNA decay factor)
- SOX11 (SRY-box transcription factor 11)
- SOX18 (SRY-box transcription factor 18)
- SRCAP (Snf2 related CREBBP activator protein)
- TAF4 (TATA-box binding protein associated factor 4)
- THOC6 (THO complex subunit 6)
- TRPM3 (transient receptor potential cation channel subfamily M member 3)
- TWIST1 (twist family bHLH transcription factor 1)
- XRCC4 (X-ray repair cross complementing 4)
- ZBTB18 (zinc finger and BTB domain containing 18)
- ZFX (zinc finger protein X-linked)
- ZMYM2 (zinc finger MYM-type containing 2)
